microRNA set: AC154200.1
Species: Mus musculus
Database: miEAA, NPInter mature

microRNAs (11):
mmu-miR-140-5p, mmu-miR-182-5p, mmu-miR-30a-5p, mmu-miR-30b-5p, mmu-miR-30c-5p, mmu-miR-30d-5p, mmu-miR-30e-5p, mmu-miR-384-3p, mmu-miR-431-5p, mmu-miR-670-3p, mmu-miR-96-5p
